# Naive CD8+ T cell, Blood, Underlying hematologic malignancy

Organism: Homo sapiens
Source: CellMarker 2.0
Tissue: Blood
Condition: Underlying hematologic malignancy

Marker genes (2):
- CCR7 (C-C motif chemokine receptor 7): experiment (PMID 30262565)
- CD45RA: experiment (PMID 30262565)

Papers: T-cell receptor-α repertoire of CD8+ T cells following allogeneic stem cell transplantation using next-generation sequencing. Haematologica 2019 (PMID 30262565)
